Gene set: abnormal liver iron level
Species: Mus musculus (genes given as human orthologs)
Database: Harmonizome dataset MPO Gene-Phenotype Associations
Description: anomaly in the amount of iron present in the liver tissue (Mammalian Phenotype Ontology, MP_0008738)
Link: http://www.informatics.jax.org/searches/Phat.cgi?id=MP:0008738
Set type: phenotype
Association: gene-phenotype associations from phenotyping studies of knockout mice
Measurement: association by various assays depending on phenotype

Genes (29):
- ADD2 (adducin 2)
- ANK1 (ankyrin 1)
- BCS1L (BCS1 ubiquinol-cytochrome c reductase complex chaperone)
- CCKBR (cholecystokinin B receptor)
- CP (ceruloplasmin)
- CYBRD1 (cytochrome b reductase 1)
- EPB41 (erythrocyte membrane protein band 4.1)
- FBXL5 (F-box and leucine rich repeat protein 5)
- GLMP (glycosylated lysosomal membrane protein)
- HAMP (hepcidin antimicrobial peptide)
- HFE (homeostatic iron regulator)
- HJV (hemojuvelin BMP co-receptor)
- HK1 (hexokinase 1)
- HYAL2 (hyaluronidase 2)
- IREB2 (iron responsive element binding protein 2)
- KLF1 (KLF transcription factor 1)
- LTF (lactotransferrin)
- NFE2L2 (NFE2 like bZIP transcription factor 2)
- PRKAG1 (protein kinase AMP-activated non-catalytic subunit gamma 1)
- SLC11A2 (solute carrier family 11 member 2)
- SLC31A1 (solute carrier family 31 member 1)
- SLC39A2 (solute carrier family 39 member 2)
- SLC40A1 (solute carrier family 40 member 1)
- SPTA1 (spectrin alpha, erythrocytic 1)
- STEAP3 (STEAP3 metalloreductase)
- TFR2 (transferrin receptor 2)
- TFRC (transferrin receptor)
- TMPRSS6 (transmembrane serine protease 6)
- TRIB1 (tribbles pseudokinase 1)
